AMPHETAMINE
Homo sapiens, Enrichr library DGIdb Drug Targets 2024

Set type: protein targets of a drug or compound
Resource: https://dgidb.org/

Genes (12):
- CARTPT (CART prepropeptide)
- SLC18A2 (solute carrier family 18 member A2)
- CDH13 (cadherin 13)
- DRD2 (dopamine receptor D2)
- CYP2D6 (cytochrome P450 family 2 subfamily D member 6 (gene/pseudogene))
- SLC6A2 (solute carrier family 6 member 2)
- ADRA1A (adrenoceptor alpha 1A)
- SST (somatostatin)
- SLC6A3 (solute carrier family 6 member 3)
- TAAR1 (trace amine associated receptor 1)
- OPRM1 (opioid receptor mu 1)
- ADRA2A (adrenoceptor alpha 2A)
